Compound: WAY-330337
Species: Homo sapiens
Database: Probes & Drugs

Targets (13):
- ALDH1A1 (aldehyde dehydrogenase 1 family member A1): biochemical pActivity 4.6
- AMPC: biochemical pActivity 5.05
- HPGD (15-hydroxyprostaglandin dehydrogenase): biochemical pActivity 4.85
- HSD17B10 (hydroxysteroid 17-beta dehydrogenase 10): biochemical pActivity 4.5
- KDM4E (lysine demethylase 4E): biochemical pActivity 4.5
- NFKB1 (nuclear factor kappa B subunit 1): biochemical pActivity 5.28
- NFKB2 (nuclear factor kappa B subunit 2): biochemical pActivity 5.28
- NPC1 (NPC intracellular cholesterol transporter 1): biochemical pActivity 5.5
- PHKA2 (phosphorylase kinase regulatory subunit alpha 2): biochemical pActivity 4.6
- RAB9A (RAB9A, member RAS oncogene family): biochemical pActivity 5.55
- RELA (RELA proto-oncogene, NF-kB subunit): biochemical pActivity 5.28
- SMN1 (survival of motor neuron 1, telomeric): biochemical pActivity 4.85
- TP53 (tumor protein p53): biochemical pActivity 4.88
